Set: Subarachnoid Hemorrhage
Species: Homo sapiens
Database: Enrichr library DisGeNET
Set type: genes associated with a disease
Resource: https://www.disgenet.org

Genes (92):
- ABCA1 (ATP binding cassette subfamily A member 1)
- ABCC8 (ATP binding cassette subfamily C member 8)
- ACE (angiotensin I converting enzyme)
- ACSM3 (acyl-CoA synthetase medium chain family member 3)
- ACVRL1 (activin A receptor like type 1)
- ADAMTS13 (ADAM metallopeptidase with thrombospondin type 1 motif 13)
- ADORA1 (adenosine A1 receptor)
- ADRB1 (adrenoceptor beta 1)
- ADRB2 (adrenoceptor beta 2)
- AGT (angiotensinogen)
- ANGPT1 (angiopoietin 1)
- APOE (apolipoprotein E)
- APPL1 (adaptor protein, phosphotyrosine interacting with PH domain and leucine zipper 1)
- AQP1 (aquaporin 1 (Colton blood group))
- AQP4 (aquaporin 4)
- AVP (arginine vasopressin)
- BDNF (brain derived neurotrophic factor)
- CALCA (calcitonin related polypeptide alpha)
- CASP3 (caspase 3)
- CBS (cystathionine beta-synthase)
- CEBPZ (CCAAT enhancer binding protein zeta)
- CNBP (CCHC-type zinc finger nucleic acid binding protein)
- CSF2 (colony stimulating factor 2)
- CTSG (cathepsin G)
- CYP3A4 (cytochrome P450 family 3 subfamily A member 4)
- DOCK8 (dedicator of cytokinesis 8)
- ECSCR (endothelial cell surface expressed chemotaxis and apoptosis regulator)
- EDN1 (endothelin 1)
- EDNRB (endothelin receptor type B)
- ELN (elastin)
- ENG (endoglin)
- EPO (erythropoietin)
- GFAP (glial fibrillary acidic protein)
- HMGB1 (high mobility group box 1)
- HMOX1 (heme oxygenase 1)
- HP (haptoglobin)
- IFNA1 (interferon alpha 1)
- IFNA13 (interferon alpha 13)
- IGF1 (insulin like growth factor 1)
- IGHD1-14 (immunoglobulin heavy diversity 1-14 (non-functional))
- IL1A (interleukin 1 alpha)
- IL1B (interleukin 1 beta)
- IL6 (interleukin 6)
- IRAK1 (interleukin 1 receptor associated kinase 1)
- ITGB3 (integrin subunit beta 3)
- KLF4 (KLF transcription factor 4)
- LAMC2 (laminin subunit gamma 2)
- LIMK1 (LIM domain kinase 1)
- LOC102724560 (cystathionine beta-synthase like)
- MAPK14 (mitogen-activated protein kinase 14)
- MARS1 (methionyl-tRNA synthetase 1)
- MAS1 (MAS1 proto-oncogene, G protein-coupled receptor)
- MIR132 (microRNA 132)
- MIR143 (microRNA 143)
- MIR30A (microRNA 30a)
- MIR324 (microRNA 324)
- MMP1 (matrix metallopeptidase 1)
- MMP3 (matrix metallopeptidase 3)
- MMP9 (matrix metallopeptidase 9)
- MPO (myeloperoxidase)
- NOS2 (nitric oxide synthase 2)
- NOS3 (nitric oxide synthase 3)
- NPPB (natriuretic peptide B)
- NRG1 (neuregulin 1)
- NTN1 (netrin 1)
- OR10A4 (olfactory receptor family 10 subfamily A member 4)
- PCLAF (PCNA clamp associated factor)
- PKD1 (polycystin 1, transient receptor potential channel interacting)
- PLA2G1B (phospholipase A2 group IB)
- PLA2G2A (phospholipase A2 group IIA)
- PLA2G6 (phospholipase A2 group VI)
- PLAT (plasminogen activator, tissue type)
- ROCK1 (Rho associated coiled-coil containing protein kinase 1)
- ROS1 (ROS proto-oncogene 1, receptor tyrosine kinase)
- RYR1 (ryanodine receptor 1)
- S100A12 (S100 calcium binding protein A12)
- S100B (S100 calcium binding protein B)
- SERPINA3 (serpin family A member 3)
- SERPINE1 (serpin family E member 1)
- SOD1 (superoxide dismutase 1)
- SOX17 (SRY-box transcription factor 17)
- SSRP1 (structure specific recognition protein 1)
- THSD1 (thrombospondin type 1 domain containing 1)
- TIMP1 (TIMP metallopeptidase inhibitor 1)
- TIMP3 (TIMP metallopeptidase inhibitor 3)
- TLR3 (toll like receptor 3)
- TLR7 (toll like receptor 7)
- TM7SF2 (transmembrane 7 superfamily member 2)
- TNF (tumor necrosis factor)
- TRPM4 (transient receptor potential cation channel subfamily M member 4)
- TTR (transthyretin)
- UCP3 (uncoupling protein 3)
